Organism: Drosophila melanogaster
Source: FlyEnrichr library GO Biological Process 2018
Set type: genes annotated to a Gene Ontology biological process

Genes (19):
Dad, inv, Pka-C1, bi, tkv, en, ptc, wg, ci, shn, abd-A, Mad, cad, smo, Abd-B, sax, Ptip, hh, dpp

Gene list: anterior/posterior pattern specification, imaginal disc (GO:0007448)
